# combined oxidative phosphorylation deficiency 31

Organism: Danio rerio
Source: Alliance of Genome Resources disease annotations
Evidence codes: IEA electronic annotation

A combined oxidative phosphorylation deficiency characterized by global developmental delay, severe hypotonia, and left ventricular non-compaction that has material basis in homozygous or compound heterozygous mutation in the MIPEP gene on chromosome 13q12.12.

Associated genes (2):
- mipepa (mitochondrial intermediate peptidase a): implicated via orthology, IEA based on MIPEP (Hsa)
- mipepb (mitochondrial intermediate peptidase b): implicated via orthology, IEA based on MIPEP (Hsa)

Identifier: DOID:0111488
Synonyms: COXPD31; lethal left ventricular non-compaction-seizures-hypotonia-cataract-developmental delay syndrome; MIPEP-related condition
Parent terms: is a autosomal recessive disease; is a combined oxidative phosphorylation deficiency
